# positive regulation of oxidative phosphorylation

Organism: Homo sapiens
Source: miEAA, miRPathDB GO Biological process mature

microRNAs (2):
- hsa-miR-18a-5p
- hsa-miR-935
